# Chloroplast stroma

Organism: Homo sapiens
Source: Enrichr library Jensen COMPARTMENTS
Set type: proteins located in a subcellular compartment
Resource: http://compartments.jensenlab.org/

Genes (126):
- 18S
- 5S
- AAAS (aladin WD repeat nucleoporin)
- ABCC10 (ATP binding cassette subfamily C member 10)
- ABCC4 (ATP binding cassette subfamily C member 4 (PEL blood group))
- ADCY10 (adenylate cyclase 10)
- APEX1 (apurinic/apyrimidinic endodeoxyribonuclease 1)
- ATP5F1E (ATP synthase F1 subunit epsilon)
- ATP5IF1 (ATP synthase inhibitory factor subunit 1)
- BLVRB (biliverdin reductase B)
- BRI3 (brain protein I3)
- CLEC3B (C-type lectin domain family 3 member B)
- CLPP (caseinolytic mitochondrial matrix peptidase proteolytic subunit)
- CLPS (colipase)
- CR1 (complement C3b/C4b receptor 1 (Knops blood group))
- CRB1 (crumbs cell polarity complex component 1)
- CRYZ (crystallin zeta)
- CSAD (cysteine sulfinic acid decarboxylase)
- DDX21 (DExD-box helicase 21)
- DECR1 (2,4-dienoyl-CoA reductase 1)
- DET1 (DET1 partner of COP1 E3 ubiquitin ligase)
- DHDDS (dehydrodolichyl diphosphate synthase subunit)
- DNPH1 (2'-deoxynucleoside 5'-phosphate N-hydrolase 1)
- EEF1A1 (eukaryotic translation elongation factor 1 alpha 1)
- EPX (eosinophil peroxidase)
- EXOSC1 (exosome component 1)
- FAAH (fatty acid amide hydrolase)
- FBN1 (fibrillin 1)
- FBP1 (fructose-bisphosphatase 1)
- FBP2 (fructose-bisphosphatase 2)
- FES (FES proto-oncogene, tyrosine kinase)
- FKBP2 (FKBP prolyl isomerase 2)
- GADD45G (growth arrest and DNA damage inducible gamma)
- GAPDH (glyceraldehyde-3-phosphate dehydrogenase)
- GDPGP1 (GDP-D-glucose phosphorylase 1)
- GLI3 (GLI family zinc finger 3)
- GSR (glutathione-disulfide reductase)
- GSTO1 (glutathione S-transferase omega 1)
- GSTO2 (glutathione S-transferase omega 2)
- HNMT (histamine N-methyltransferase)
- HPSE (heparanase)
- HSPA2 (heat shock protein family A (Hsp70) member 2)
- HSPA4 (heat shock protein family A (Hsp70) member 4)
- HSPD1 (heat shock protein family D (Hsp60) member 1)
- HTRA1 (HtrA serine peptidase 1)
- KAT6B (lysine acetyltransferase 6B)
- KLHL27 (kelch like family member 27)
- LPO (lactoperoxidase)
- LRBA (LPS responsive beige-like anchor protein)
- ME1 (malic enzyme 1)
- ME3 (malic enzyme 3)
- MGAM (maltase-glucoamylase)
- MSX2 (msh homeobox 2)
- MT-TG (mitochondrially encoded tRNA glycine)
- MT-TI (mitochondrially encoded tRNA isoleucine)
- MT-TL1 (mitochondrially encoded tRNA leucine 1 (UUA/G))
- MTERF1 (mitochondrial transcription termination factor 1)
- NFYC (nuclear transcription factor Y subunit gamma)
- NOA1 (nitric oxide associated 1)
- NPR1 (natriuretic peptide receptor 1)
- OLAH (oleoyl-ACP hydrolase)
- OMA1 (OMA1 zinc metallopeptidase)
- PCBD1 (pterin-4 alpha-carbinolamine dehydratase 1)
- PGLS (6-phosphogluconolactonase)
- PKNOX1 (PBX/knotted 1 homeobox 1)
- PNMA6B (PNMA family member 6B (pseudogene))
- PNPT1 (polyribonucleotide nucleotidyltransferase 1)
- PPIG (peptidylprolyl isomerase G)
- PPP4R3B (protein phosphatase 4 regulatory subunit 3B)
- PRDX5 (peroxiredoxin 5)
- PTCHD3 (patched domain containing 3 (gene/pseudogene))
- PTGER3 (prostaglandin E receptor 3)
- R3HCC1L (R3H domain and coiled-coil containing 1 like)
- RCN1 (reticulocalbin 1)
- RIBC2 (RIB43A domain with coiled-coils 2)
- RNH1 (ribonuclease/angiogenin inhibitor 1)
- RPIA (ribose 5-phosphate isomerase A)
- RPL11 (ribosomal protein L11)
- RPL12 (ribosomal protein L12)
- RPL14 (ribosomal protein L14)
- RPL19 (ribosomal protein L19)
- RPL21 (ribosomal protein L21)
- RPL22 (ribosomal protein L22)
- RPL23A (ribosomal protein L23a)
- RPL26 (ribosomal protein L26)
- RPL27 (ribosomal protein L27)
- RPL28 (ribosomal protein L28)
- RPL3 (ribosomal protein L3)
- RPL32 (ribosomal protein L32)
- RPL36 (ribosomal protein L36)
- RPL4 (ribosomal protein L4)
- RPL5 (ribosomal protein L5)
- RPL7 (ribosomal protein L7)
- RPL8 (ribosomal protein L8)
- RPS12 (ribosomal protein S12)
- RPS14 (ribosomal protein S14)
- RPS16 (ribosomal protein S16)
- RPS18 (ribosomal protein S18)
- RPS19 (ribosomal protein S19)
- RPS2 (ribosomal protein S2)
- RPS23 (ribosomal protein S23)
- RPS3 (ribosomal protein S3)
- RPS8 (ribosomal protein S8)
- SCARNA28 (small Cajal body-specific RNA 28)
- SCX (scleraxis bHLH transcription factor)
- SHMT1 (serine hydroxymethyltransferase 1)
- SLC26A2 (solute carrier family 26 member 2)
- SLC6A8 (solute carrier family 6 member 8)
- SNRPA (small nuclear ribonucleoprotein polypeptide A)
- SNRPB (small nuclear ribonucleoprotein polypeptides B and B1)
- SPX (spexin hormone)
- SRL (sarcalumenin)
- SRP54 (signal recognition particle 54)
- TAB2 (TGF-beta activated kinase 1 (MAP3K7) binding protein 2)
- TBC1D1 (TBC1 domain family member 1)
- TBX22 (T-box transcription factor 22)
- TMEM63C (transmembrane protein 63C)
- TPO (thyroid peroxidase)
- TRS-GCT4
- TSFM (Ts translation elongation factor, mitochondrial)
- TYRP1 (tyrosinase related protein 1)
- UNK (unk zinc finger)
- VPS72 (vacuolar protein sorting 72 homolog)
- WDTC1 (WD and tetratricopeptide repeats 1)
- YBEY (ybeY metalloendoribonuclease)
- YME1L1 (YME1 like 1 ATPase)
